Guillain-Barre syndrome
Homo sapiens, Alliance of Genome Resources disease annotations

An autoimmune disease of peripheral nervous system that causes body's immune system to attack part of the peripheral nervous system.

Identifier: DOID:12842
Synonyms: acute autoimmune neuropathies; Acute Autoimmune Neuropathy; Acute Infectious Polyneuritis; acute infective polyneuritis; Acute Inflammatory Demyelinating Polyradiculoneuropathy; acute inflammatory demyelinating polyradiculopathy
Parent terms: is a autoimmune disease of peripheral nervous system; is a syndrome; is a polyradiculoneuropathy
Evidence codes: IAGP association of genotype and phenotype; IEA electronic annotation; IEP expression pattern

Associated genes (9):
- AIRE (autoimmune regulator): implicated via orthology, IEA based on Aire (Mmu)
- APOA4 (apolipoprotein A4): marker, IEP PMID:18343991
- CCL2 (C-C motif chemokine ligand 2): marker, IEP PMID:12507779
- CD86 (CD86 molecule): implicated via orthology, IEA based on Cd86 (Mmu)
- CST3 (cystatin C): marker, IEP PMID:11134381
- CTSB (cathepsin B): marker, IEP PMID:11134381
- GDNF (glial cell derived neurotrophic factor): marker, IEP PMID:9853108
- HCRT (hypocretin neuropeptide precursor): marker, IEP PMID:15623725
- PMP22 (peripheral myelin protein 22): implicated, IAGP
